Organism: Sus scrofa
Source: Gene Ontology annotations
Aspect: biological process
Evidence codes: IEA electronic annotation

Genes annotated directly (1):
- TREM2 (triggering receptor expressed on myeloid cells 2): involved in, IEA

GO term: negative regulation of triglyceride storage
Any process that decreases the rate, frequency or extent of sequestering of triglyceride. Triglyceride sequestration is the process of binding or confining any triester of glycerol such that it is separated from other components of a biological system.
Identifier: GO:0010891
Synonyms: negative regulation of sequestering of triacylglycerol; negative regulation of sequestering of triglyceride; negative regulation of triglyceride sequestration
Parent terms: is a negative regulation of lipid storage; is a regulation of triglyceride storage
Regulates: negatively regulates triglyceride storage
